Disease: Focal Cortical Dysplasia of Taylor, Type IIB
Species: Homo sapiens
Database: Rat Genome Database disease ontology annotations
Identifier: DOID:9003889
Synonyms: CDTBC; CORTICAL DYSPLASIA OF TAYLOR WITH BALLOON CELLS; FCD IIB; FCORD2B; FOCAL CORTICAL DYSPLASIA, TYPE IIB
Parent terms: is a Focal Cortical Dysplasia of Taylor
Evidence codes: IAGP association of genotype and phenotype

Genes annotated directly (1):
- DEPDC5 (DEP domain containing 5, GATOR1 subcomplex subunit): IAGP from ClinVar PMID:23542697
